Organism: Homo sapiens
Source: Enrichr library DisGeNET
Set type: genes associated with a disease
Resource: https://www.disgenet.org

Genes (29):
AGMO, MARCHF1, SYT10, CFAP418-AS1, TFPI, MTSS1, ATP2B1, FADS1, HECTD4, RFX4, CEP85L, FAM149B1, CACNA2D1, UMODL1, CPNE5, CD46, RGS6, MYH6, CCDC141, CPNE8, RBFOX1, KIAA1755, FNDC3B, SNX9, FAM3C,
FTO, PDE11A, CHRM2, POLI

Gene list: heart rate
